# mmu-miR-331-5p

Organism: Mus musculus
Source: RegNetwork

Targets (147):
- Hnrnpf (heterogeneous nuclear ribonucleoprotein F)
- Snx15 (sorting nexin 15)
- Pcnx1 (pecanex 1)
- Tnrc6c (trinucleotide repeat containing 6c)
- Map3k11 (mitogen-activated protein kinase kinase kinase 11)
- Rtl6 (retrotransposon Gag like 6)
- Shh (sonic hedgehog signaling molecule)
- Ppp2cb (protein phosphatase 2 (formerly 2A), catalytic subunit, beta isoform)
- Psg27 (pregnancy-specific beta-1-glycoprotein 27)
- Pcsk2 (proprotein convertase subtilisin/kexin type 2)
- Fndc3b (fibronectin type III domain containing 3B)
- Btf3 (basic transcription factor 3)
- Slc8a1 (solute carrier family 8 (sodium/calcium exchanger), member 1)
- Surf2 (surfeit gene 2)
- Myod1 (myogenic differentiation 1)
- Pecam1 (platelet/endothelial cell adhesion molecule 1)
- Pmp22 (peripheral myelin protein 22)
- Usp12 (ubiquitin specific peptidase 12)
- Dock3 (dedicator of cyto-kinesis 3)
- Pdia5 (protein disulfide isomerase associated 5)
- Brsk1 (BR serine/threonine kinase 1)
- Wnt16 (WNT family member 16)
- Grik5 (glutamate receptor, ionotropic, kainate 5 (gamma 2))
- Huwe1 (HECT, UBA and WWE domain containing 1)
- Ddias (DNA damage-induced apoptosis suppressor)
- Tank (TRAF family member-associated Nf-kappa B activator)
- Pygm (muscle glycogen phosphorylase)
- Stambpl1 (STAM binding protein like 1)
- Prg4 (proteoglycan 4 (megakaryocyte stimulating factor, articular superficial zone protein))
- 2010106E10Rik (RIKEN cDNA 2010106E10 gene)
- Syn2 (synapsin II)
- Brpf1 (bromodomain and PHD finger containing, 1)
- Ppil1 (peptidylprolyl isomerase (cyclophilin)-like 1)
- Naa15 (N(alpha)-acetyltransferase 15, NatA auxiliary subunit)
- Ark2n (arkadia (RNF111) N-terminal like PKA signaling regulator 2N)
- Marchf7 (membrane associated ring-CH-type finger 7)
- Usp11 (ubiquitin specific peptidase 11)
- Glg1 (golgi apparatus protein 1)
- Nhsl1 (NHS like 1)
- Nlrp4a (NLR family, pyrin domain containing 4A)
- Xlr4c (X-linked lymphocyte-regulated 4C)
- Polr3d (polymerase (RNA) III (DNA directed) polypeptide D)
- Nup54 (nucleoporin 54)
- B3gnt1
- Smco3 (single-pass membrane protein with coiled-coil domains 3)
- Sh3bp2 (SH3-domain binding protein 2)
- Mageb18 (MAGE family member B18)
- Wdr6 (WD repeat domain 6)
- Meox2 (mesenchyme homeobox 2)
- Trpm3 (transient receptor potential cation channel, subfamily M, member 3)
- Rabl3 (RAB, member RAS oncogene family-like 3)
- Dhx58 (DExH-box helicase 58)
- Mrps2 (mitochondrial ribosomal protein S2)
- Sptbn1 (spectrin beta, non-erythrocytic 1)
- Htra2 (HtrA serine peptidase 2)
- Pknox2 (Pbx/knotted 1 homeobox 2)
- Wdfy3 (WD repeat and FYVE domain containing 3)
- Arhgap44 (Rho GTPase activating protein 44)
- Cdo1 (cysteine dioxygenase 1, cytosolic)
- Dlg5 (discs large MAGUK scaffold protein 5)
- Ankrd2 (ankyrin repeat domain 2)
- Map3k1 (mitogen-activated protein kinase kinase kinase 1)
- Pcsk6 (proprotein convertase subtilisin/kexin type 6)
- Katnip (katanin interacting protein)
- Fbxl17 (F-box and leucine-rich repeat protein 17)
- Tspan12 (tetraspanin 12)
- Ccl21c
- Slc36a2 (solute carrier family 36 (proton/amino acid symporter), member 2)
- Kcnj14 (potassium inwardly-rectifying channel, subfamily J, member 14)
- Maf1 (MAF1 homolog, negative regulator of RNA polymerase III)
- 9330171B17Rik (RIKEN cDNA 9330171B17 gene)
- Vipas39 (VPS33B interacting protein, apical-basolateral polarity regulator, spe-39 homolog)
- Exosc8 (exosome component 8)
- Syt9 (synaptotagmin IX)
- Rai2 (retinoic acid induced 2)
- Cyria (CYFIP related Rac1 interactor A)
- C330018D20Rik (RIKEN cDNA C330018D20 gene)
- Ptf1a (pancreas specific transcription factor, 1a)
- Atp13a4 (ATPase type 13A4)
- Slc22a30 (solute carrier family 22, member 30)
- Basp1 (brain abundant, membrane attached signal protein 1)
- Adss
- Ccdc34 (coiled-coil domain containing 34)
- Ppp1r3a (protein phosphatase 1, regulatory subunit 3A)
- Cpeb3 (cytoplasmic polyadenylation element binding protein 3)
- Rap2c (RAP2C, member of RAS oncogene family)
- Slc7a3 (solute carrier family 7 (cationic amino acid transporter, y+ system), member 3)
- Prune2 (prune homolog 2)
- Calm2 (calmodulin 2)
- Negr1 (neuronal growth regulator 1)
- Reln (reelin)
- Erp29 (endoplasmic reticulum protein 29)
- Hdhd2 (haloacid dehalogenase-like hydrolase domain containing 2)
- Sirt1 (sirtuin 1)
- Pwwp2a (PWWP domain containing 2A)
- Agps (alkylglycerone phosphate synthase)
- Tmem117 (transmembrane protein 117)
- Pp2d1 (protein phosphatase 2C-like domain containing 1)
- Trdn (triadin)
- Slain2 (SLAIN motif family, member 2)
- Smpdl3a (sphingomyelin phosphodiesterase, acid-like 3A)
- Phyhipl (phytanoyl-CoA hydroxylase interacting protein-like)
- Prr14l (proline rich 14-like)
- Fcgbp (Fc fragment of IgG binding protein)
- Kifbp (kinesin family binding protein)
- Ldb1 (LIM domain binding 1)
- Zfhx3 (zinc finger homeobox 3)
- BC049635
- Wrnip1 (Werner helicase interacting protein 1)
- Zc3hav1l (zinc finger CCCH-type, antiviral 1-like)
- Cnot4 (CCR4-NOT transcription complex, subunit 4)
- Ssh3 (slingshot protein phosphatase 3)
- Frmd3 (FERM domain containing 3)
- Sema4f (sema domain, immunoglobulin domain (Ig), TM domain, and short cytoplasmic domain)
- Clmp (CXADR-like membrane protein)
- Nol4l (nucleolar protein 4-like)
- Uba52 (ubiquitin A-52 residue ribosomal protein fusion product 1)
- Mef2c (myocyte enhancer factor 2C)
- Slc26a3 (solute carrier family 26, member 3)
- Adam22 (a disintegrin and metallopeptidase domain 22)
- Slc22a29 (solute carrier family 22. member 29)
- Arpc3 (actin related protein 2/3 complex, subunit 3)
- Ceacam13 (CEA cell adhesion molecule 13)
- Tmco5a (transmembrane and coiled-coil domains 5A)
- Scn10a (sodium channel, voltage-gated, type X, alpha)
- Braf (B-Raf proto-oncogene, serine/threonine kinase)
- Golph3l (golgi phosphoprotein 3-like)
- Psg21 (pregnancy-specific beta-1-glycoprotein 21)
- Uchl3 (ubiquitin carboxyl-terminal esterase L3 (ubiquitin thiolesterase))
- Strbp (spermatid perinuclear RNA binding protein)
- Cercam (cerebral endothelial cell adhesion molecule)
- Med8 (mediator complex subunit 8)
- Abhd13 (abhydrolase domain containing 13)
- Gtf2e1 (general transcription factor II E, polypeptide 1 (alpha subunit))
- Akap6 (A kinase anchor protein 6)
- Ccl21a (C-C motif chemokine ligand 21 (serine))
- Cxcl3 (C-X-C motif chemokine ligand 3)
- Ppp1r3f (protein phosphatase 1, regulatory subunit 3F)
- Rps6ka5 (ribosomal protein S6 kinase A5)
- Luzp2 (leucine zipper protein 2)
- Acad9 (acyl-Coenzyme A dehydrogenase family, member 9)
- Dst (dystonin)
- Gprc5c (G protein-coupled receptor, family C, group 5, member C)
- Wif1 (Wnt inhibitory factor 1)
- Ptp4a1 (protein tyrosine phosphatase 4a1)
- H3f3a (H3.3 histone A)
- Slc12a1 (solute carrier family 12, member 1)
